Organism: Gallus gallus
Source: Gene Ontology annotations
Aspect: molecular function
Evidence codes: IBA biological aspect of ancestor; IEA electronic annotation

Genes annotated directly (2):
- TAPBP (TAP binding protein): enables, IBA
- TAPBPL (TAP binding protein like): enables, IBA; IEA

GO term: MHC class I protein complex binding
Binding to a class I major histocompatibility complex.
Identifier: GO:0023024
Parent terms: is a MHC protein complex binding
